Organism: Homo sapiens
Source: Enrichr library Tabula Sapiens
Set type: marker genes of a cell type
Resource: https://tabula-sapiens-portal.ds.czbiohub.org/

Genes (100):
ACTG1, ADAMTS1, B2M, CAV1, CDKN1A, CLDN5, CXCL2, DDX5, DEPP1, EEF1A1, EGR1, EIF1, EPAS1, FABP4, FAU, FOS, FTH1, FTL, GADD45B, GAPDH, GSN, H3-3B, HLA-B, HLA-E, HSP90AA1,
HSPA1A, IFI27, IFITM3, IGFBP3, ITM2B, JUN, KLF2, MGP, MT-ATP6, MT-CO1, MT-CO2, MT-CO3, MT-CYB, MT-ND1, MT-ND2, MT-ND3, MT-ND4, MT2A, NHERF2, PECAM1, PLPP1, PTMA, RHOB, RPL11, RPL12,
RPL18, RPL18A, RPL19, RPL28, RPL29, RPL3, RPL30, RPL32, RPL34, RPL35A, RPL36, RPL37, RPL37A, RPL39, RPL41, RPL7A, RPL8, RPLP1, RPLP2, RPS13, RPS14, RPS15, RPS15A, RPS18, RPS19,
RPS2, RPS23, RPS24, RPS27, RPS27A, RPS28, RPS3, RPS3A, RPS4X, RPS6, RPS7, RPS8, RPS9, S100A6, SOCS3, SPARCL1, SRGN, SRP14, TIMP3, TM4SF1, TMSB10, TMSB4X, TPT1, VIM, ZFP36

Gene set: Thymus-endothelial Cell Of Artery
